LIN28A (lin-28 RNA binding posttranscriptional regulator A)
Homo sapiens, TransmiR v3, literature

Repressed microRNAs (13):
- hsa-let-7a: PMID 21045151, 20935637
- hsa-let-7b: PMID 21045151, 20935637
- hsa-let-7c: PMID 21045151, 20935637
- hsa-let-7d: PMID 20935637, 21045151
- hsa-let-7e: PMID 20935637, 21045151
- hsa-let-7f: PMID 20935637, 21045151
- hsa-let-7g: PMID 20935637, 21045151
- hsa-let-7i: PMID 20935637, 21045151
- hsa-mir-107: feedback loop; PMID 19703396
- hsa-mir-143: PMID 19703396
- hsa-mir-150: PMID 23079661
- hsa-mir-200c: PMID 19703396
- hsa-mir-370: feedback loop; PMID 23728999
